Organism: Rattus norvegicus
Source: Rat Genome Database disease ontology annotations
Evidence codes: ISO sequence orthology

Genes annotated directly (1):
- Cdin1 (CDAN1 interacting nuclease 1): ISO from OMIM; ISO from ClinVar PMID:23716552

Disease: congenital dyserythropoietic anemia type Ib
A congenital dyserythropoietic anemia type I that has material basis in homozygous or compound heterozygous mutation in the C15ORF41 gene on chromosome 15q14.
Identifier: DOID:0111397
Synonyms: CDAN1B; CDA, type Ib; CDIN1-RELATED CONDITION; CONGENITAL DYSERYTHROPOIETIC ANEMIA TYPE TYPE 1B
Parent terms: is a autosomal recessive disease; is a congenital dyserythropoietic anemia type I
